GO term: positive regulation of receptor-mediated endocytosis
Species: Sus scrofa
Database: Gene Ontology annotations
Description: Any process that activates or increases the frequency, rate or extent of receptor mediated endocytosis, the uptake of external materials by cells, utilizing receptors to ensure specificity of transport.
Identifier: GO:0048260
Synonyms: positive regulation of receptor mediated endocytosis; up regulation of receptor mediated endocytosis; up-regulation of receptor mediated endocytosis; upregulation of receptor mediated endocytosis
Parent terms: is a positive regulation of endocytosis; is a regulation of receptor-mediated endocytosis
Regulates: positively regulates receptor-mediated endocytosis
Child terms with annotated genes: positive regulation of receptor internalization (16); positive regulation of receptor-mediated endocytosis involved in cholesterol transport (1); positive regulation of clathrin-dependent endocytosis (2)
Aspect: biological process
Evidence codes: IBA biological aspect of ancestor; IEA electronic annotation; ISS sequence or structural similarity

Genes annotated directly (2):
- BICD1 (BICD cargo adaptor 1): involved in, IBA; IEA
- CLU (clusterin): involved in, IEA; ISS

Genes annotated directly: involved in, IEA (10):
C3 CBL HFE HIP1 LDLRAP1 PPT1 RAB21 SERPINE1 TF VTN

Further genes annotated to more specific terms (18):
PCSK9, ARRB2, VEGFA, CD63, EGF, DGKD, FMR1, DAB2, SYK, TBC1D5, APLNR, ARRB1, ATAD1, WNT3A, SFRP4, GREM1, APLN, PLCG2
